Organism: Xenopus tropicalis
Source: Gene Ontology annotations
Aspect: biological process
Evidence codes: IBA biological aspect of ancestor

Genes annotated directly (3):
- gde1 (glycerophosphodiester phosphodiesterase 1): involved in, IBA
- gdpd1 (glycerophosphodiester phosphodiesterase domain containing 1): involved in, IBA
- napepld (N-acyl phosphatidylethanolamine phospholipase D): involved in, IBA

GO term: N-acylethanolamine metabolic process
The chemical reactions and pathways involving N-acylethanolamines. An N-acylethanolamine is an ethanolamine substituted at nitrogen by an acyl group.
Identifier: GO:0070291
Synonyms: N-acylethanolamine metabolism; NAE metabolic process; NAE metabolism
Parent terms: is a primary alcohol metabolic process
